GO term: parallel fiber
Species: Macaca mulatta
Database: Gene Ontology annotations
Description: A parallel fiber results from the bifurcation of a cerebellar granule cell axon in the molecular layer into two diametrically opposed branches, that are oriented parallel to the long axis of the folium.
Identifier: GO:1990032
Parent terms: is a axon
Aspect: cellular component
Evidence codes: IEA electronic annotation

Genes annotated directly (1):
- DAB2IP (DAB2 interacting protein): located in, IEA
